Organism: Homo sapiens
Source: Harmonizome dataset COMPARTMENTS Text-mining Protein Localization Evidence Scores
Set type: cellular component
Association: protein-cellular component associations from automated text-mining of biomedical literature
Measurement: association by text-mining

Genes (533):
APOB, APOA1, APOE, COG2, CRP, LPA, INS, LDLR, CETP, PON1, OLR1, LPL, SCARB1, LCAT, HMGCR, ALB, PCSK9, APOA2, SCARB2, CD36, APOC3, PLA2G7, ABCA1, LEP, ACE,
VCAM1, SOD2, SHBG, LIPC, CCL2, ICAM1, IL6, SERPINE1, CYP7A1, GOT2, VWF, SELE, NOS3, GOT1, CHD1L, PLG, GPX1, GPX5, GPX4, PPARG, TNF, PLA2G1B, APOH, MTTP, ABCG1,
TGM4, PLTP, PON2, MPO, RETN, MYDGF, SCARF1, SREBF2, CAT, GGT1, HBA2, HBA1, APOA5, USF1, PLAT, IGF1, PON3, F7, COG1, TF, LIPG, SELP, ALPL, ALPG, PPARA,
ALPP, F3, VLDLR, CEL, APOF, PLGLB1, APOC2, SERPINC1, SOAT1, NPC1, FDFT1, NAMPT, CSN1S1, SULT2A1, KDR, MMP9, CXCL16, ABCG8, IL1B, SREBF1, RBP4, ABCG5, DLL1, APOM, FTH1,
PCDH8, TFPI, F8, CDH5, FTL, ETV3, ELANE, F2, CP, APOA4, PTH, PSRC1, PROM1, CD40LG, EDN1, CD4, NPC1L1, LRP8, APOC1, MYLIP, CELSR2, POMC, DECR1, PIK3C2A, HP,
APOD, KNG1, HCAR2, HMGA2, ANGPTL3, GHRL, CST3, PLA2G10, HPR, FN1, CD34, TLR4, CXCL8, REN, FBXL20, GGT2P, MTHFR, PCLAF, SAA1, SORT1, LRP5, GSR, AKT1, THBD, LDLRAP1,
NR1H3, CD68, PNLIP, SERPINA12, SLCO1B1, FASN, FADS1, PLA2G2A, MSR1, LRP2, TGFB1, FABP2, VEGFA, ESR1, CYP27A1, MMP2, FLT1, SDC2, AHSG, RARRES2, BGN, HMOX1, CD79A, PTAFR, LRP6,
LEPR, IL10, PGF, KIF6, BGLAP, LOX, JUN, IFNL3, NR1H4, TXNL4B, GET4, PTGS2, FABP4, LRP1B, ESAM, TTR, CXCR6, CYBA, SPINK5, CASP3, PROS1, PCSK7, SOD3, ARL6IP5, SOAT2,
ITGAM, HSPD1, CADM1, CCR2, IL18, FADS2, FGF2, GCG, UBAP1, PF4, ADIPOQ, PPP1R3B, PPBP, SAA2, CSF2, FTO, CAV1, HMGCS1, CILP2, ADRB3, TRIB1, HMGA1, PER2, BCHE, ANXA5,
AGER, CBY3, ACAT1, UTS2, CD40, B3GALT4, TTPA, SMPD1, LIPE, PPIG, FGF21, TSPO, PER1, PRL, IRF6, TLR2, FBL, COASY, SCD, FADS3, APOC4, MBTPS1, CCT4, STAB1, RXFP1,
TIE1, SCAP, DGAT2, MGAM, IGFBP3, GALNT2, NOX4, DUOX2, MMP1, MIF, LTF, MCAM, NAT10, INSR, GSTA1, GSTA3, PBX4, TNFRSF11B, GSTA2, GSTA4, DUOX1, FGF1, VAT1, IL1A, LIPA,
PCYOX1, PLA2G2D, IGLV3-10, PLAU, IGLV3-9, CD44, STARD8, PLIN2, CYP51A1, NPC2, CABIN1, MAPK3, LBP, THADA, TIMP1, TTC39B, VCAN, FLAD1, MLXIPL, AGT, SQLE, CDH13, KLK3, RXFP2, MGP,
PDGFB, CXCL12, IGLV1-47, OR10K2, SORL1, DCN, GIP, G6PD, TFRC, CYP3A4, DGAT1, TTC34, CYP2C9, CXCL14, ELOVL2, ZPR1, ALOX15, FCGR1A, GNRH1, CYGB, MVK, ANGPTL4, SRY, PNPLA3, SERPINF2,
ITGA2B, SIRT1, MLX, LCA10, NUTM1, PLA2G2E, SOST, FGD1, GPR135, GPR85, SLC10A2, MAPK8, HMGCS2, CTSC, STAR, BLOC1S4, CTSD, F12, ADRB2, GPIHBP1, TNNT2, TGM5, MPIG6B, STAB2, PRODH,
ITLN1, ACP3, SUGP1, BAX, GLP1R, SMPD2, SEMA6C, ALLC, ICAM2, ALOX5, INSL3, CD86, CD163, APOBR, TPO, SERPINA6, HBEGF, ELP1, CBY1, PTGIR, HSPA4, ABCB11, IL2, FOXP3, DPP4,
FBLL1, F5, SRC, TIMP2, CPB2, PPARD, OR4F29, ESR2, THBS1, NOVA2, BTN2A1, NFKBIA, GLB1, IRS1, HPX, CNR1, ABCB4, IGLV9-49, INSIG2, ACLY, IL4, FBLIM1, SRFBP1, FGF19, EDNRA,
CMA1, MMP14, GPANK1, PRELID2, ZNF343, SPTY2D1, TAS2R50, ACSS2, TBL2, PPAN, S100A8, MMP3, MTNR1B, KLF2, DYNLL1, AAAS, CXCR2, GPX3, SLC67A1, MAPK14, MAPK8IP1, CHI3L1, IGLV5-48, FAM174A, GPR25,
MYBPHL, CFAP44, MAMSTR, PLIN1, C5AR1, EGR1, CTSS, DHCR7, ABCB1, NOS2, PEMT, LYVE1, HDLBP, ATR, SCP2, ARHGAP4, SELL, MB, AFP, CLU, ABCA2, ATP1A1, BPI, SERPINA7, SPP1,
CSF1R, PYY, ITGB3, F9, C3, STX8, HSD3B1, TNFRSF1B, CUTA, ADIPOR1, MAPK9, TP53, SDR39U1, CXCL10, APCS, GPR171, MMP12, IGFBP1, C5AR2, ABCA7, RTL4, INSIG1, FOS, HLCS, LST1,
OSBP, CCDC92, SEBOX, AKR1B1, GPR83, OSBPL11, PDGFC, MAP9, PRRC2A, ADIPOR2, MANF, DAB2, NAAA, PER3, MACO1, LDHD, ACAT2, CD81, MIR146A, CFD, LSS, PAPPA, MTR, STAP1, SP6,
NPPA, CYP2C19, APOL1, GAPDH, GHSR, SLC35E2B, PLA2G2F, AMY2A, MLN, LY6D, ANOS1, PLA2G4A, HAMP, SLC27A3, TG, NDP, MMP28, SAR1B, MIB2, PLA2G5, ITGA4, ZKSCAN1, C1QTNF9, IGLV1-50, ACTG1,
CCL13, TNFRSF14, CMC2, GC, CSGALNACT2, DDIT4L, M6PR, CARTPT

Gene list: low-density lipoprotein particle
A lipoprotein particle, rich in cholesterol esters and low in triglycerides that is typically composed of APOB100 and APOE and has a density of 1.02-1.06 g/ml and a diameter of between 20-25 nm. LDL particles are formed from VLDL particles (via IDL) by the loss of triglyceride and gain of cholesterol ester. They transport endogenous cholesterol (and to some extent triglycerides) from peripheral tissues back to the liver. (Gene Ontology, GO_0034362)
